MBTPS1 (Homo sapiens): relations recorded in MSigDB transcription factor motif sets

MBTPS1 has its expression controlled by FOXF2; FOXO1.